Organism: Homo sapiens
Source: DisGeNET, all sources
Class: Congenital Abnormality

Score below 0.1, mostly text-mined (10):
NR1I3, ARR3, CASR, CXADR, PPARG, PRKAR1A, SPG7, TRIM13, MIR122, CXADRP1

Disease: Liver hyperplasia
UMLS: C0345288
